regulation of skeletal muscle contraction by calcium ion signaling
Mus musculus, Gene Ontology annotations

Any process that modulates the frequency, rate or extent of skeletal muscle contraction by changing the calcium ion signals that trigger contraction.

Identifier: GO:0014722
Synonyms: regulation of skeletal muscle contraction by calcium ion signalling
Parent terms: is a regulation of skeletal muscle contraction; is a calcium-mediated signaling
Child terms with annotated genes: regulation of skeletal muscle contraction by modulation of calcium ion sensitivity of myofibril (1); regulation of skeletal muscle contraction by regulation of release of sequestered calcium ion (4)
Aspect: biological process
Evidence codes: IBA biological aspect of ancestor; IDA direct assay; IMP mutant phenotype

Genes annotated directly (2):
- Dmpk (dystrophia myotonica-protein kinase): involved in, IMP PMID:9294109; IBA
- Rem1 (rad and gem related GTP binding protein 1): acts upstream of or within, IDA (occurs in flexor digitorum brevis) PMID:26078055

Further genes annotated to more specific terms (5):
Casq1, Dmd, Gstm7, Gsto1, Prkd1
